microRNA set: Taste transduction
Species: Rattus norvegicus
Database: miEAA, KEGG mature

microRNAs (4):
rno-miR-1-3p, rno-miR-214-3p, rno-miR-223-3p, rno-miR-494-3p
